Organism: Drosophila melanogaster
Source: Alliance of Genome Resources disease annotations
Evidence codes: IEA electronic annotation

Associated genes (1):
- WDR79 (WD repeat domain 79): implicated via orthology, IEA based on WRAP53 (Hsa)

Disease: autosomal recessive dyskeratosis congenita 3
A dyskeratosis congenita that has material basis in an autosomal recessive mutation of the WRAP53 gene on chromosome 17p13.1.
Identifier: DOID:0070019
Synonyms: DKCB3; WRAP53-RELATED CONDITION
Parent terms: is a Autosomal Recessive Dyskeratosis Congenita
